HCFC1 (host cell factor C1) (part 1 of 4)
Homo sapiens, TFLink, small- and large-scale evidence

Targets (11777):
A1BG, A4GALT, AAAS, AACS, AADAT, AAGAB, AAK1, AAMDC, AAMP, AANAT, AAR2, AARS1, AARS2, AARSD1, AASDH, AASDHPPT, AASS, AATF, ABAT, ABCA1, ABCA2, ABCA3, ABCA5, ABCA7, ABCA8,
ABCB10, ABCB6, ABCB7, ABCB8, ABCB9, ABCC1, ABCC10, ABCC11, ABCC12, ABCC3, ABCC4, ABCC5, ABCD1, ABCD3, ABCD4, ABCE1, ABCF1, ABCF2, ABCF3, ABCG5, ABHD1, ABHD10, ABHD11, ABHD12, ABHD13,
ABHD14A, ABHD14A-ACY1, ABHD14B, ABHD15, ABHD16A, ABHD16B, ABHD17A, ABHD17B, ABHD17C, ABHD18, ABHD2, ABHD3, ABHD4, ABHD5, ABHD6, ABHD8, ABI1, ABI2, ABITRAM, ABL1, ABL2, ABLIM2, ABLIM3, ABR, ABRACL,
ABRAXAS1, ABRAXAS2, ABT1, ABTB1, ABTB2, ACAA1, ACAA2, ACACA, ACAD10, ACAD11, ACAD8, ACAD9, ACADM, ACADS, ACADSB, ACADVL, ACAP1, ACAP2, ACAP3, ACAT1, ACAT2, ACBD3, ACBD4, ACBD5, ACBD6,
ACBD7, ACCS, ACD, ACER2, ACER3, ACHE, ACIN1, ACKR2, ACLY, ACO1, ACO2, ACOT11, ACOT13, ACOT7, ACOT8, ACOT9, ACOX1, ACOX3, ACP1, ACP2, ACP5, ACP6, ACSF2, ACSF3, ACSL3,
ACSL4, ACSL6, ACSM4, ACSS2, ACTA2, ACTB, ACTG1, ACTL6A, ACTL6B, ACTL8, ACTMAP, ACTN2, ACTN3, ACTN4, ACTR10, ACTR1A, ACTR1B, ACTR2, ACTR3, ACTR3B, ACTR3C, ACTR5, ACTR6, ACTR8, ACVR1,
ACVR2A, ACVR2B, ACVRL1, ACY1, ACY3, ACYP1, ACYP2, ADA, ADAM10, ADAM11, ADAM15, ADAM17, ADAM19, ADAM22, ADAM8, ADAM9, ADAMTS1, ADAMTS13, ADAMTS14, ADAMTS19, ADAMTS3, ADAMTS6, ADAMTS7, ADAMTSL4, ADAMTSL5,
ADAP2, ADAR, ADARB1, ADARB2, ADAT1, ADAT2, ADAT3, ADCK1, ADCK2, ADCK5, ADCY3, ADCY4, ADCY6, ADCY7, ADCYAP1, ADD1, ADD2, ADGB, ADGRA3, ADGRB1, ADGRB3, ADGRD2, ADGRE3, ADGRE5, ADGRF3,
ADGRG3, ADGRL1, ADGRL2, ADGRV1, ADH5, ADHFE1, ADIPOR1, ADIPOR2, ADIRF, ADISSP, ADK, ADM, ADNP, ADNP2, ADO, ADORA2A, ADORA2B, ADPGK, ADPRHL1, ADPRM, ADPRS, ADRA1D, ADRA2B, ADRA2C, ADRB1,
ADRM1, ADSL, ADSS1, ADSS2, AEBP2, AEN, AFDN, AFF1, AFF4, AFG1L, AFG2A, AFG2B, AFG3L2, AFMID, AFP, AFTPH, AGA, AGAP1, AGAP2, AGAP3, AGBL2, AGBL3, AGBL5, AGFG1, AGFG2,
AGGF1, AGK, AGL, AGMAT, AGO1, AGO2, AGO3, AGO4, AGPAT1, AGPAT2, AGPAT3, AGPAT5, AGPS, AGRN, AGTPBP1, AGTRAP, AHCTF1, AHCY, AHCYL1, AHCYL2, AHDC1, AHI1, AHNAK, AHR, AHSA1,
AHSA2P, AIDA, AIFM1, AIFM2, AIG1, AIM2, AIMP1, AIMP2, AIP, AIPL1, AIRIM, AJAP1, AJM1, AJUBA, AK1, AK2, AK3, AK4, AK6, AK7, AK8, AK9, AKAP1, AKAP10, AKAP11,
AKAP17A, AKAP3, AKAP7, AKAP8, AKAP8L, AKAP9, AKIP1, AKIRIN1, AKIRIN2, AKR1A1, AKR1B1, AKR1D1, AKR1E2, AKR7A2, AKT1, AKT1S1, AKT2, AKTIP, ALAD, ALAS1, ALCAM, ALDH16A1, ALDH18A1, ALDH1A2, ALDH1B1,
ALDH1L1, ALDH2, ALDH3A2, ALDH4A1, ALDH5A1, ALDH6A1, ALDH7A1, ALDH9A1, ALDOA, ALDOC, ALG1, ALG10, ALG10B, ALG11, ALG12, ALG13, ALG14, ALG2, ALG3, ALG5, ALG6, ALG8, ALG9, ALK, ALKBH1,
ALKBH2, ALKBH3, ALKBH4, ALKBH5, ALKBH6, ALKBH7, ALKBH8, ALMS1, ALOXE3, ALPK1, ALPL, ALS2, ALS2CL, ALYREF, AMACR, AMBP, AMBRA1, AMD1, AMDHD1, AMDHD2, AMER1, AMFR, AMIGO1, AMIGO3, AMMECR1L,
AMN1, AMOTL2, AMPD2, AMPD3, AMT, AMZ2, ANAPC1, ANAPC10, ANAPC11, ANAPC13, ANAPC15, ANAPC16, ANAPC2, ANAPC4, ANAPC5, ANAPC7, ANG, ANGEL1, ANGEL2, ANGPTL2, ANGPTL4, ANGPTL6, ANK3, ANKEF1, ANKFY1,
ANKH, ANKHD1, ANKHD1-EIF4EBP3, ANKIB1, ANKLE1, ANKLE2, ANKMY1, ANKMY2, ANKRA2, ANKRD10, ANKRD11, ANKRD12, ANKRD13A, ANKRD13B, ANKRD13C, ANKRD13C-DT, ANKRD13D, ANKRD16, ANKRD17, ANKRD18A, ANKRD2, ANKRD20A4P, ANKRD22, ANKRD23, ANKRD24,
ANKRD26, ANKRD28, ANKRD31, ANKRD33B, ANKRD34A, ANKRD36, ANKRD37, ANKRD39, ANKRD40, ANKRD42, ANKRD44, ANKRD46, ANKRD49, ANKRD50, ANKRD52, ANKRD53, ANKRD54, ANKRD6, ANKRD63, ANKRD9, ANKS1A, ANKS3, ANKS6, ANKUB1, ANKZF1,
ANLN, ANO10, ANO6, ANO8, ANP32A, ANP32B, ANP32E, ANPEP, ANTKMT, ANTXR1, ANTXR2, ANTXRL, ANXA11, ANXA2, ANXA2R, ANXA4, ANXA5, ANXA6, ANXA7, AOC1, AOPEP, AP1AR, AP1B1, AP1G1, AP1G2,
AP1M1, AP1S1, AP1S2, AP1S3, AP2A1, AP2A2, AP2B1, AP2M1, AP2S1, AP3B1, AP3B2, AP3D1, AP3M1, AP3M2, AP3S1, AP3S2, AP4B1, AP4E1, AP4M1, AP4S1, AP5B1, AP5M1, AP5S1, AP5Z1, APAF1,
APBA1, APBA3, APBB1IP, APBB2, APBB3, APC, APC2, APCDD1L, APEH, APEX1, APEX2, APH1A, APH1B, API5, APIP, APLF, APLP2, APMAP, APOA2, APOA5, APOB, APOBEC3B, APOBEC3C, APOBEC3D, APOBR,
APOC2, APOC3, APOE, APOL1, APOL2, APOL3, APOL6, APOLD1, APOM, APOO, APOOL, APPBP2, APPL1, APPL2, APRT, APTX, AQP11, AQP3, AQP5, AQP6, AQP7, AQR, ARAF, ARAP1, ARAP2,
ARAP3, ARB2A, ARCN1, AREG, AREL1, ARF1, ARF3, ARF4, ARF5, ARF6, ARFGAP1, ARFGAP2, ARFGAP3, ARFGEF1, ARFGEF2, ARFIP1, ARFIP2, ARFRP1, ARG2, ARGLU1, ARHGAP1, ARHGAP10, ARHGAP11A, ARHGAP11B, ARHGAP12,
ARHGAP17, ARHGAP18, ARHGAP19, ARHGAP21, ARHGAP22, ARHGAP26, ARHGAP28, ARHGAP30, ARHGAP31, ARHGAP33, ARHGAP4, ARHGAP40, ARHGAP42, ARHGAP44, ARHGAP45, ARHGAP9, ARHGDIA, ARHGEF1, ARHGEF10, ARHGEF11, ARHGEF12, ARHGEF16, ARHGEF17, ARHGEF18, ARHGEF19,
ARHGEF2, ARHGEF3, ARHGEF37, ARHGEF39, ARHGEF7, ARID1A, ARID1B, ARID2, ARID3A, ARID3B, ARID4A, ARID4B, ARID5A, ARID5B, ARIH1, ARIH2, ARIH2OS, ARK2C, ARK2N, ARL1, ARL10, ARL11, ARL13B, ARL14EP, ARL15,
ARL16, ARL2, ARL2-SNX15, ARL2BP, ARL3, ARL4A, ARL4D, ARL5A, ARL5B, ARL6, ARL6IP1, ARL6IP4, ARL6IP5, ARL6IP6, ARL8A, ARL8B, ARMC1, ARMC10, ARMC12, ARMC2, ARMC5, ARMC6, ARMC7, ARMC8, ARMC9,
ARMCX5, ARMCX6, ARMH1, ARMH3, ARMH4, ARNT, ARPC1A, ARPC1B, ARPC2, ARPC3, ARPC4, ARPC4-TTLL3, ARPC5, ARPC5L, ARPIN, ARPIN-AP3S2, ARPP19, ARRB1, ARRB2, ARRDC1, ARRDC2, ARRDC3, ARRDC4, ARSA, ARSD,
ARSG, ARSK, ART5, ARTN, ARV1, ARVCF, ASAH1, ASAH2B, ASAP1, ASAP2, ASAP3, ASB1, ASB13, ASB16, ASB2, ASB3, ASB6, ASB7, ASB8, ASCC1, ASCC2, ASCC3, ASDURF, ASF1A, ASF1B,
ASH1L, ASH2L, ASIC1, ASIC4, ASL, ASMTL, ASNS, ASNSD1, ASPH, ASPHD1, ASPHD2, ASPM, ASPNAT, ASPSCR1, ASS1, ASTE1, ASTL, ASTN2, ASXL1, ASXL2, ATAD1, ATAD2, ATAD2B, ATAD3A, ATAD3B,
ATAD5, ATAT1, ATE1, ATF1, ATF2, ATF3, ATF4, ATF5, ATF6, ATF6B, ATF7, ATF7-NPFF, ATF7IP, ATF7IP2, ATG10, ATG101, ATG12, ATG13, ATG14, ATG16L1, ATG16L2, ATG2A, ATG2B, ATG3, ATG4A,
ATG4B, ATG4C, ATG4D, ATG5, ATG7, ATG9A, ATIC, ATL1, ATL2, ATL3, ATM, ATMIN, ATN1, ATOSA, ATOSB, ATOX1, ATP10D, ATP11A, ATP11B, ATP11C, ATP13A1, ATP13A2, ATP13A3, ATP13A4, ATP1A1,
ATP1A3, ATP1B1, ATP1B3, ATP23, ATP2A2, ATP2A3, ATP2B1, ATP2B4, ATP2C1, ATP4A, ATP5F1A, ATP5F1B, ATP5F1C, ATP5F1D, ATP5F1E, ATP5IF1, ATP5MC1, ATP5MC2, ATP5MC3, ATP5ME, ATP5MF, ATP5MF-PTCD1, ATP5MG, ATP5MJ, ATP5MK,
ATP5PB, ATP5PD, ATP5PF, ATP5PO, ATP6AP1, ATP6AP1L, ATP6AP2, ATP6V0A1, ATP6V0A2, ATP6V0B, ATP6V0C, ATP6V0D1, ATP6V0E1, ATP6V0E2, ATP6V1A, ATP6V1B2, ATP6V1C1, ATP6V1D, ATP6V1E1, ATP6V1E2, ATP6V1F, ATP6V1G1, ATP6V1G2, ATP6V1G2-DDX39B, ATP6V1H,
ATP7A, ATP7B, ATP8A1, ATP8B2, ATP8B3, ATP9A, ATP9B, ATPAF1, ATPAF2, ATPSCKMT, ATR, ATRAID, ATRIP, ATRN, ATRX, ATXN1, ATXN10, ATXN1L, ATXN2, ATXN2L, ATXN3, ATXN7, ATXN7L1, ATXN7L2, ATXN7L3,
ATXN7L3B, AUH, AUNIP, AUP1, AURKA, AURKAIP1, AURKB, AURKC, AUTS2, AVEN, AVL9, AVPI1, AVPR2, AXDND1, AXIN1, AXIN2, AZI2, AZIN1, AZIN2, AZU1, B2M, B3GALNT1, B3GALNT2, B3GALT4, B3GALT6,
B3GAT3, B3GLCT, B3GNT2, B3GNT4, B3GNT7, B4GALNT1, B4GALNT2, B4GALNT3, B4GALT1, B4GALT3, B4GALT5, B4GALT6, B4GALT7, B4GAT1, B9D1, B9D2, BABAM1, BABAM2, BACE1, BACE2, BACH1, BACH2, BAD, BAG1, BAG2,
BAG3, BAG4, BAG5, BAG6, BAHCC1, BAHD1, BAIAP2, BAIAP2L1, BAIAP3, BAK1, BAMBI, BANF1, BANP, BAP1, BAP18, BARD1, BARHL1, BASP1, BATF, BATF2, BATF3, BAX, BAZ1B, BAZ2A, BAZ2B,
BBIP1, BBLN, BBOF1, BBS1, BBS10, BBS12, BBS2, BBS4, BBS5, BBS7, BBS9, BBX, BCAN, BCAP29, BCAP31, BCAR1, BCAR3, BCAS2, BCAS3, BCAS4, BCAT1, BCAT2, BCCIP, BCDIN3D, BCKDHA,
BCKDHB, BCKDK, BCL10, BCL11B, BCL2, BCL2L1, BCL2L11, BCL2L12, BCL2L13, BCL2L2, BCL3, BCL6, BCL6B, BCL7B, BCL7C, BCL9, BCL9L, BCLAF1, BCOR, BCORL1, BCR, BCS1L, BDH2, BDP1, BECN1,
BEND3, BEND6, BEND7, BEST1, BET1, BET1L, BEX4, BEX5, BFAR, BFSP1, BHLHA9, BHLHE23, BHLHE40, BICD1, BICD2, BICDL1, BICRA, BICRAL, BIN1, BIN2, BIN3, BIRC2, BIRC3, BIRC5, BIRC6,
BIRC7, BIVM, BIVM-ERCC5, BKGD, BLCAP, BLM, BLMH, BLOC1S1, BLOC1S2, BLOC1S3, BLOC1S4, BLOC1S5, BLOC1S5-TXNDC5, BLOC1S6, BLTP1, BLTP2, BLTP3A, BLTP3B, BLVRA, BLVRB, BLZF1, BMAL2, BMERB1, BMF, BMI1,
BMP1, BMP2K, BMP6, BMP7, BMP8A, BMP8B, BMPR1A, BMPR2, BMS1, BNC1, BNIP1, BNIP2, BNIP3, BNIP3L, BOD1, BOD1L1, BOLA1, BOLA3, BOP1, BORA, BORCS5, BORCS6, BORCS7, BORCS7-ASMT, BORCS8,
BPGM, BPHL, BPIFB2, BPIFB6, BPNT1, BPNT2, BPTF, BRAF, BRAP, BRAT1, BRCA1, BRCA2, BRCC3, BRD1, BRD10, BRD2, BRD3, BRD3OS, BRD4, BRD7, BRD8, BRD9, BRF1, BRF2, BRI3,
BRI3BP, BRIP1, BRIX1, BRK1, BRME1, BRMS1, BRMS1L, BROX, BRPF1, BRPF3, BRSK1, BRSK2, BRWD1, BRWD3, BSCL2, BSDC1, BSG, BSN, BSND, BST2, BTAF1, BTBD1, BTBD10, BTBD19, BTBD2,
BTBD3, BTBD7, BTBD8, BTBD9, BTD, BTF3, BTF3L4, BTG1, BTG2, BTG3, BTK, BTN2A1, BTN3A1, BTN3A2, BTN3A3, BTRC, BUB1, BUB1B, BUB3, BUD13, BUD23, BUD31, BYSL, BZW1, BZW2,
C10orf143, C11orf24, C11orf65, C11orf68, C11orf71, C11orf91, C11orf96, C11orf98, C12orf42, C12orf43, C12orf57, C12orf60, C12orf76, C14orf119, C14orf93, C15orf40, C15orf61, C15orf62, C16orf46, C16orf54, C16orf86, C16orf95, C17orf100, C17orf113, C17orf67,
C17orf75, C18orf21, C18orf32, C18orf54, C19orf12, C19orf25, C19orf38, C19orf44, C19orf47, C19orf48P, C19orf53, C19orf73, C19orf81, C19orf84, C1D, C1GALT1C1, C1GALT1C1L, C1orf122, C1orf159, C1orf174, C1orf210, C1orf216, C1orf232, C1orf35, C1orf50,
C1orf52, C1orf53, C1orf56, C1orf74, C1QBP, C1QC, C1QL4, C1QTNF1, C1QTNF6, C1RL, C2, C20orf203, C20orf96, C21orf58, C21orf91, C22orf23, C22orf39, C22orf46P, C2CD2, C2CD2L, C2CD3, C2CD5, C2orf15, C2orf42, C2orf68,
C2orf69, C2orf72, C2orf76, C2orf81, C2orf92, C3, C3orf18, C3orf38, C3orf52, C3orf70, C3orf86P, C4orf33, C4orf36, C4orf46, C5AR1, C5orf15, C5orf22, C5orf24, C5orf34, C5orf47, C5orf52, C5orf58, C5orf63, C6orf120, C6orf136,
C6orf47, C6orf52, C6orf62, C6orf89, C7orf25, C8G, C8orf33, C8orf44, C8orf76, C8orf82, C8orf88, C9, C9orf40, C9orf43, C9orf72, C9orf78, C9orf85, CA11, CA13, CA14, CA2, CA5B, CA8, CAAP1, CAB39,
CAB39L, CABIN1, CABLES2, CABP1, CACFD1, CACNA1A, CACNA1F, CACNA1G, CACNA1S, CACNA2D4, CACNB1, CACNB3, CACNG7, CACTIN, CACUL1, CACYBP, CAD, CADM1, CADM4, CAGE1, CALB1, CALB2, CALCB, CALCOCO1, CALCOCO2,
CALD1, CALHM2, CALM1, CALM2, CALM3, CALML4, CALR, CALR3, CALU, CAMK1, CAMK1D, CAMK2D, CAMK2G, CAMK2N1, CAMK2N2, CAMKK1, CAMKK2, CAMKMT, CAMLG, CAMSAP1, CAMSAP2, CAMTA1, CAMTA2, CAND1, CAND2,
CANT1, CANX, CAP1, CAPG, CAPN1, CAPN10, CAPN12, CAPN14, CAPN15, CAPN2, CAPN5, CAPN7, CAPNS1, CAPRIN1, CAPRIN2, CAPS2, CAPZA1, CAPZA2, CAPZB, CARD14, CARD19, CARD8, CARD9, CARF, CARHSP1,
CARINH, CARM1, CARMIL1, CARMIL2, CARMIL3, CARNMT1, CARS1, CARS2, CASC3, CASD1, CASK, CASKIN2, CASP2, CASP3, CASP7, CASP8, CASP9, CAST, CASTOR1, CASTOR2, CASTOR3P, CASZ1, CAT, CATIP, CATSPER4,
CATSPERD, CATSPERE, CATSPERG, CAV1, CAVIN1, CAVIN3, CBARP, CBFA2T2, CBFA2T3, CBFB, CBL, CBLB, CBLC, CBLL1, CBLN3, CBR1, CBR3, CBR4, CBX1, CBX2, CBX3, CBX4, CBX5, CBX6, CBX7,
CBX8, CBY1, CBY2, CC2D1A, CC2D1B, CC2D2B, CCAR1, CCAR2, CCDC102A, CCDC102B, CCDC106, CCDC107, CCDC110, CCDC116, CCDC117, CCDC12, CCDC121, CCDC124, CCDC125, CCDC126, CCDC127, CCDC13, CCDC134, CCDC137, CCDC138,
CCDC14, CCDC142, CCDC146, CCDC148, CCDC15, CCDC150, CCDC152, CCDC157, CCDC159, CCDC163, CCDC167, CCDC169, CCDC170, CCDC171, CCDC174, CCDC175, CCDC18, CCDC184, CCDC186, CCDC191, CCDC194, CCDC197, CCDC22, CCDC24, CCDC25,
CCDC27, CCDC28A, CCDC28A-AS1, CCDC3, CCDC30, CCDC32, CCDC34, CCDC38, CCDC39, CCDC40, CCDC42, CCDC43, CCDC47, CCDC50, CCDC51, CCDC57, CCDC59, CCDC6, CCDC60, CCDC61, CCDC66, CCDC68, CCDC69, CCDC7, CCDC71,
CCDC71L, CCDC77, CCDC78, CCDC8, CCDC80, CCDC82, CCDC83, CCDC85A, CCDC85B, CCDC85C, CCDC86, CCDC87, CCDC88A, CCDC88B, CCDC88C, CCDC9, CCDC90B, CCDC91, CCDC92, CCDC93, CCDC97, CCDC9B, CCHCR1, CCL22, CCL27,
CCM2, CCN1, CCN2, CCN5, CCNA2, CCNB1, CCNB1IP1, CCNB2, CCNC, CCND1, CCND2, CCND3, CCNDBP1, CCNE1, CCNE2, CCNF, CCNG1, CCNG2, CCNH, CCNI, CCNI2, CCNJ, CCNJL, CCNK, CCNL1,
CCNL2, CCNO, CCNP, CCNQ, CCNT1, CCNT2, CCNY, CCNYL1, CCP110, CCPG1, CCR10, CCR7, CCR9, CCRL2, CCS, CCSER2, CCT2, CCT3, CCT4, CCT5, CCT6A, CCT6B, CCT7, CCT8, CCZ1,
CCZ1B, CD151, CD163L1, CD164, CD19, CD209, CD22, CD274, CD276, CD2AP, CD2BP2, CD300A, CD300LG, CD320, CD33, CD37, CD3D, CD3E, CD3G, CD40, CD46, CD55, CD58, CD59, CD6,
CD63, CD68, CD7, CD70, CD72, CD74, CD79A, CD79B, CD80, CD83, CD8A, CD93, CD99, CD99L2, CDADC1, CDAN1, CDC123, CDC14A, CDC14B, CDC16, CDC20, CDC23, CDC25A, CDC25B, CDC25C,
CDC26, CDC27, CDC34, CDC37, CDC37L1, CDC40, CDC42, CDC42BPA, CDC42BPB, CDC42BPG, CDC42EP1, CDC42EP2, CDC42EP4, CDC42SE1, CDC42SE2, CDC45, CDC50A, CDC5L, CDC6, CDC7, CDC73, CDCA2, CDCA3, CDCA4, CDCA5,
CDCA7, CDCA7L, CDCA8, CDCP1, CDH15, CDH17, CDH2, CDH23, CDH24, CDHR2, CDHR3, CDIN1, CDIP1, CDIPT, CDK1, CDK10, CDK11A, CDK11B, CDK12, CDK13, CDK16, CDK17, CDK18, CDK19, CDK2,
CDK20, CDK2AP1, CDK2AP2, CDK3, CDK4, CDK5, CDK5R1, CDK5RAP1, CDK5RAP2, CDK5RAP3, CDK6, CDK7, CDK8, CDK9, CDKAL1, CDKL1, CDKL3, CDKL5, CDKN1A, CDKN1B, CDKN1C, CDKN2A, CDKN2AIP, CDKN2B, CDKN2C,
CDKN2D, CDKN3, CDNF, CDON, CDPF1, CDR2, CDR2L, CDS1, CDS2, CDT1, CDV3, CDX1, CDYL, CEACAM5, CEACAM7, CEBPA, CEBPB, CEBPD, CEBPE, CEBPG, CEBPZ, CEBPZOS, CELF1, CELF3, CELF6,
CELSR1, CELSR2, CELSR3, CEMIP, CEMP1, CENATAC, CEND1, CENPA, CENPB, CENPBD1P, CENPC, CENPE, CENPF, CENPH, CENPI, CENPK, CENPL, CENPM, CENPN, CENPO, CENPP, CENPQ, CENPS, CENPS-CORT, CENPT,
CENPU, CENPV, CENPW, CENPX, CEP104, CEP112, CEP120, CEP126, CEP128, CEP131, CEP135, CEP15, CEP152, CEP162, CEP164, CEP170, CEP170B, CEP19, CEP192, CEP20, CEP250, CEP290, CEP295, CEP350, CEP41,
CEP43, CEP44, CEP55, CEP57, CEP57L1, CEP63, CEP68, CEP70, CEP72, CEP76, CEP78, CEP83, CEP85, CEP89, CEP95, CEP97, CEPT1, CERCAM, CERK, CERS2, CERS4, CERS5, CERT1, CES2, CES3,
CETN1, CETN2, CETN3, CFAP119, CFAP126, CFAP184, CFAP20, CFAP206, CFAP20DC, CFAP210, CFAP221, CFAP251, CFAP263, CFAP298, CFAP298-TCP10L, CFAP299, CFAP36, CFAP410, CFAP418, CFAP43, CFAP46, CFAP52, CFAP53, CFAP54, CFAP57,
CFAP58, CFAP61, CFAP65, CFAP68, CFAP69, CFAP74, CFAP77, CFAP90, CFAP91, CFAP95, CFAP96, CFAP97, CFAP97D1, CFAP99, CFDP1, CFL1, CFL2, CFLAR, CGAS, CGB1, CGB2, CGGBP1, CGRRF1, CHAC1, CHAC2,
CHAF1A, CHAF1B, CHAMP1, CHAT, CHCHD1, CHCHD10, CHCHD2, CHCHD3, CHCHD4, CHCHD5, CHCHD6, CHCHD7, CHCT1, CHD1, CHD1L, CHD2, CHD3, CHD4, CHD6, CHD7, CHD8, CHD9, CHDH, CHEK1, CHEK2,
CHERP, CHFR, CHI3L2, CHIC1, CHIC2, CHID1, CHIT1, CHKA, CHKB, CHKB-CPT1B, CHLSN, CHM, CHML, CHMP1A, CHMP1B, CHMP2A, CHMP2B, CHMP3, CHMP4A, CHMP4B, CHMP4C, CHMP5, CHMP6, CHMP7, CHN1,
CHN2, CHORDC1, CHP1, CHPF, CHPF2, CHRAC1, CHRD, CHRM1, CHRNA4, CHRNA5, CHRNB1, CHRNB2, CHST10, CHST12, CHST13, CHST14, CHST15, CHST2, CHST7, CHSY1, CHTF18, CHTF8, CHTOP, CHUK, CHURC1,
CHURC1-FNTB, CIAO1, CIAO2A, CIAO2B, CIAO3, CIAPIN1, CIART, CIB1, CIB2, CIC, CIDEB, CILK1, CILP, CIMAP1C, CIMIP2C, CIMIP5, CINP, CIP2A, CIPC, CIRBP, CIRSR, CISD1, CISD2, CISD3, CISH,
CIT, CITED1, CITED2, CITED4, CIZ1, CKAP2, CKAP2L, CKAP5, CKB, CKLF, CKLF-CMTM1, CKS1B, CKS2, CLASP1, CLASP2, CLASRP, CLBA1, CLCC1, CLCF1, CLCN2, CLCN3, CLCN5, CLCN6, CLCN7, CLCNKA,
CLDN1, CLDN12, CLDN15, CLDN16, CLDN23, CLDN3, CLDN6, CLDND1, CLDND2, CLEC16A, CLEC17A, CLHC1, CLIC1, CLIC3, CLIC4, CLINT1, CLIP2, CLK1, CLK2, CLK3, CLK4, CLMN, CLN3, CLN5, CLN6,
CLN8, CLNS1A, CLOCK, CLP1, CLPB, CLPP, CLPTM1, CLPTM1L, CLPX, CLSPN, CLSTN1, CLSTN3, CLTA, CLTB, CLTC, CLTCL1, CLU, CLUH, CLUL1, CLYBL, CMAS, CMC1, CMC2, CMC4, CMIP,
CMPK1, CMPK2, CMSS1, CMTM3, CMTM4, CMTM7, CMTM8, CMTR1, CMTR2, CNBD2, CNBP, CNDP2, CNEP1R1, CNGA1, CNGA4, CNIH1, CNIH2, CNIH3, CNIH4, CNKSR3, CNN2, CNN3, CNNM2, CNNM3, CNNM4,
CNOT1, CNOT10, CNOT11, CNOT12, CNOT2, CNOT3, CNOT4, CNOT6, CNOT6L, CNOT7, CNOT8, CNOT9, CNP, CNPPD1, CNPY2, CNPY3, CNPY4, CNST, CNTD1, CNTFR, CNTLN, CNTN2, CNTNAP1, CNTNAP2, CNTRL,
CNTROB, COA1, COA3, COA4, COA5, COA6, COA7, COA8, COASY, COCH, COG1, COG2, COG3, COG4, COG5, COG6, COG7, COG8, COIL, COL16A1, COL19A1, COL20A1, COL27A1, COL5A1, COL9A1,
COL9A2, COL9A3, COLEC11, COLGALT1, COLGALT2, COMMD1, COMMD10, COMMD2, COMMD3, COMMD3-BMI1, COMMD4, COMMD5, COMMD6, COMMD7, COMMD8, COMMD9, COMT, COMTD1, COP1, COPA, COPB1, COPB2, COPE, COPG1, COPG2,
COPRS, COPS2, COPS3, COPS4, COPS5, COPS6, COPS7A, COPS7B, COPS8, COPS9, COPZ1, COQ10A, COQ10B, COQ2, COQ3, COQ4, COQ5, COQ6, COQ7, COQ8A, COQ8B, COQ9, CORO1A, CORO1B, CORO1C,
CORO2A, CORO2B, CORO6, CORO7, CORO7-PAM16, COTL1, COX10, COX11, COX14, COX15, COX16, COX17, COX18, COX19, COX20, COX4I1, COX5A, COX5B, COX6A1, COX6B1, COX6C, COX7A2, COX7A2L, COX7B, COX7C,
COX8A, COXFA4, COXFA4L2, COXFA4L3, CPAP, CPD, CPE, CPEB1, CPEB2, CPEB3, CPEB4, CPED1, CPLANE1, CPLANE2, CPLX2, CPNE1, CPNE2, CPNE3, CPNE5, CPNE7, CPOX, CPPED1, CPQ, CPS1, CPSF1,
CPSF2, CPSF3, CPSF4, CPSF6, CPSF7, CPT2, CPTP, CR1L, CRABP2, CRACR2A, CRACR2B, CRADD, CRAMP1, CRAT, CRB2, CRB3, CRBN, CRCP, CREB1, CREB3, CREB3L2, CREB3L3, CREB3L4, CREBBP, CREBL2,
CREBRF, CREBZF, CREG1, CREG2, CRELD1, CRELD2, CREM, CRIP1, CRIPAK, CRIPT, CRK, CRKL, CRLF3, CRLS1, CRNKL1, CROT, CRPPA, CRTAP, CRTC1, CRTC2, CRTC3, CRY1, CRY2, CRYBG1, CRYL1,
CRYZ, CRYZL1, CS, CSAD, CSAG1, CSDE1, CSE1L, CSF2RB, CSF3, CSGALNACT2, CSHL1, CSK, CSKMT, CSMD1, CSMD3, CSNK1A1, CSNK1D, CSNK1E, CSNK1G1, CSNK1G2, CSNK1G3, CSNK2A1, CSNK2A2, CSNK2B, CSPP1,
CSRNP1, CSRNP2, CSRP1, CSRP2, CST3, CST9, CSTB, CSTF1, CSTF2, CSTF2T, CSTF3, CSTPP1, CT45A1, CT55, CT62, CTBP1, CTBP2, CTBS, CTC1, CTCF, CTCFL, CTDNEP1, CTDP1, CTDSP1, CTDSP2,
CTDSPL, CTDSPL2, CTF1, CTH, CTHRC1, CTIF, CTNNA1, CTNNAL1, CTNNB1, CTNNBIP1, CTNNBL1, CTNND1, CTNND2, CTNS, CTPS1, CTR9, CTSA, CTSB, CTSC, CTSD, CTSO, CTSZ, CTTN, CTTNBP2NL, CTU1,
CTU2, CTXN1, CTXN2, CUEDC1, CUEDC2, CUL2, CUL3, CUL4A, CUL4B, CUL5, CUL7, CUL9, CUTA, CUTC, CUX1, CWC15, CWC22, CWC25, CWC27, CWF19L1, CWF19L2, CXADR, CXCL12, CXCL16, CXCL2,
CXCR3, CXCR4, CXCR6, CXorf38, CXorf58, CXXC1, CXXC4, CXXC5, CYB561, CYB561A3, CYB561D1, CYB561D2, CYB5A, CYB5B, CYB5D1, CYB5D2, CYB5R1, CYB5R3, CYB5R4, CYB5R5, CYBA, CYBC1, CYBRD1, CYC1, CYCS,
CYFIP1, CYFIP2, CYLD, CYP11A1, CYP1A1, CYP20A1, CYP26A1, CYP27C1, CYP2E1, CYP2R1, CYP2U1, CYP39A1, CYP46A1, CYP4F3, CYP4V2, CYP51A1, CYREN, CYRIB, CYSRT1, CYSTM1, CYTH1, CYTH2, CYTH3, CZIB, D2HGDH,
DAAM1, DAB1, DACT3, DAD1, DAG1, DAGLA, DAGLB, DALRD3, DAND5, DAO, DAP, DAP3, DAPK2, DAPK3, DAPP1, DARS1, DARS2, DAXX, DAZAP1, DAZAP2, DBF4, DBF4B, DBI, DBNDD2, DBNL,
DBP, DBR1, DBT, DCAF1, DCAF11, DCAF12, DCAF13, DCAF15, DCAF16, DCAF17, DCAF4, DCAF4L2, DCAF5, DCAF6, DCAF7, DCAF8, DCAKD, DCBLD2, DCDC2, DCK, DCLRE1A, DCLRE1B, DCLRE1C, DCP1A, DCP1B,
DCP2, DCPH1, DCPS, DCTD, DCTN1, DCTN2, DCTN3, DCTN4, DCTN5, DCTN6, DCTPP1, DCUN1D2, DCUN1D3, DCUN1D4, DCUN1D5, DCXR, DDA1, DDAH1, DDAH2, DDB1, DDB2, DDHD1, DDHD2, DDI2, DDIAS,
DDIT3, DDIT4, DDN, DDOST, DDRGK1, DDX1, DDX10, DDX11, DDX18, DDX19A, DDX19B, DDX20, DDX21, DDX23, DDX24, DDX25, DDX27, DDX28, DDX31, DDX39A, DDX39B, DDX3X, DDX41, DDX42, DDX46,
DDX47, DDX49, DDX5, DDX50, DDX51, DDX52, DDX53, DDX54, DDX55, DDX56, DDX59, DDX6, DDX60, DDX60L, DEAF1, DECR1, DECR2, DEDD, DEDD2, DEF6, DEF8, DEGS1, DEK, DELE1, DEMA1,
DENND11, DENND1A, DENND1B, DENND1C, DENND2A, DENND2B, DENND2C, DENND2D, DENND3, DENND4A, DENND4B, DENND4C, DENND5A, DENND6A, DENND6B, DENR, DEPDC1, DEPDC1B, DEPDC4, DEPDC5, DEPDC7, DEPP1, DEPTOR, DERL1, DERL2,
DERL3, DERPC, DESI1, DESI2, DET1, DEXI, DFFA, DFFB, DGAT1, DGCR2, DGCR6L, DGCR8, DGKA, DGKD, DGKE, DGKI, DGKQ, DGKZ, DGLUCY, DGUOK, DHCR24, DHCR7, DHDDS, DHDH, DHFR,
DHFR2, DHODH, DHPS, DHRS1, DHRS11, DHRS12, DHRS13, DHRS2, DHRS3, DHRS4, DHRS7B, DHTKD1, DHX15, DHX16, DHX29, DHX30, DHX32, DHX33, DHX34, DHX35, DHX36, DHX37, DHX38, DHX40, DHX57,
DHX58, DHX8, DHX9, DIABLO, DIAPH1, DIAPH2, DIAPH3, DICER1, DIDO1, DIMT1, DIO1, DIP2A, DIP2B, DIP2C, DIPK1A, DIPK2A, DIRAS1, DIS3, DIS3L2, DISP2, DISP3, DIXDC1, DKC1, DKK1, DKKL1,
DLAT, DLC1, DLD, DLEC1, DLEU1, DLG1, DLG2, DLG4, DLG5, DLGAP1, DLGAP4, DLGAP5, DLL1, DLL3, DLL4, DLST, DLX1, DLX2, DLX3, DLX4, DMAC2, DMAC2L, DMAP1, DMC1, DMGDH,
DMKN, DMTF1, DMWD, DMXL1, DMXL2, DNA2, DNAAF1, DNAAF10, DNAAF11, DNAAF19, DNAAF2, DNAAF3, DNAAF4, DNAAF5, DNAAF6, DNAAF8, DNAAF9, DNAH10, DNAH12, DNAH14, DNAH2, DNAH3, DNAH6, DNAH7, DNAH8,
DNAI1, DNAI4, DNAI7, DNAJA1, DNAJA2, DNAJA3, DNAJB1, DNAJB11, DNAJB12, DNAJB13, DNAJB14, DNAJB2, DNAJB4, DNAJB5, DNAJB6, DNAJB9, DNAJC1, DNAJC10, DNAJC11, DNAJC12, DNAJC13, DNAJC14, DNAJC16, DNAJC17, DNAJC18,
DNAJC19, DNAJC2, DNAJC21, DNAJC24, DNAJC25, DNAJC25-GNG10, DNAJC27, DNAJC28, DNAJC3, DNAJC30, DNAJC4, DNAJC5, DNAJC6, DNAJC7, DNAJC8, DNAJC9, DNAL1, DNAL4, DNALI1, DNASE1, DNASE1L3, DNASE2, DNLZ, DNM1, DNM1L,
DNM2, DNM3, DNMBP, DNMT1, DNMT3A, DNMT3B, DNPEP, DNPH1, DNTTIP1, DNTTIP2, DOC2A, DOCK1, DOCK10, DOCK11, DOCK2, DOCK4, DOCK6, DOCK7, DOCK8, DOCK9, DOHH, DOK1, DOK2, DOK3, DOK4,
DOK6, DOK7, DOLK, DOLPP1, DONSON, DOP1A, DOP1B, DORIP1, DOT1L, DPAGT1, DPCD, DPEP2, DPF1, DPF2, DPF3, DPH1, DPH2, DPH3, DPH5, DPH6, DPH7, DPM1, DPM2, DPM3, DPP3,
DPP4, DPP7, DPP8, DPP9, DPY19L1, DPY19L3, DPY19L4, DPY30, DPYSL2, DPYSL5, DQX1, DR1, DRAM1, DRAM2, DRAP1, DRC1, DRC10, DRC12, DRC2, DRC3, DRC4, DRC5, DRC7, DRC8, DRC9,
DRG1, DRG2, DRGX, DROSHA, DSCAML1, DSCC1, DSCR4, DSCR8, DSE, DSG2, DSN1, DSP, DST, DSTN, DSTYK, DTD1, DTD2, DTL, DTNB, DTNBP1, DTWD1, DTWD2, DTX1, DTX2, DTX3,
DTX3L, DTX4, DTYMK, DUS1L, DUS2, DUS3L, DUS4L, DUSP1, DUSP10, DUSP11, DUSP12, DUSP13B, DUSP14, DUSP15, DUSP16, DUSP18, DUSP19, DUSP2, DUSP22, DUSP23, DUSP28, DUSP3, DUSP4, DUSP5, DUSP6,
DUSP7, DUSP8, DUT, DVL1, DVL2, DVL3, DXO, DYM, DYNC1H1, DYNC1I1, DYNC1I2, DYNC1LI1, DYNC1LI2, DYNC2H1, DYNC2I1, DYNC2I2, DYNC2LI1, DYNLL1, DYNLL2, DYNLRB1, DYNLRB2, DYNLT1, DYNLT2, DYNLT2B, DYNLT3,
DYNLT4, DYRK1A, DYRK1B, DYRK2, DYRK3, DYRK4, DYSF, DZANK1, DZIP1, DZIP3, E2F1, E2F2, E2F3, E2F4, E2F5, E2F6, E2F7, E2F8, E4F1, EAF1, EAF2, EAPP, EARS2, EBAG9, EBF1,
EBI3, EBNA1BP2, EBPL, ECD, ECE1, ECE2, ECH1, ECHDC1, ECHDC2, ECI1, ECI2, ECPAS, ECSIT, ECT2, EDC3, EDC4, EDEM1, EDEM2, EDEM3, EDF1, EDN1, EDRF1, EEA1, EED, EEF1A1,
EEF1AKMT1, EEF1AKMT2, EEF1AKMT3, EEF1AKMT4, EEF1AKMT4-ECE2, EEF1B2, EEF1D, EEF1E1, EEF1E1-BLOC1S5, EEF1G, EEF2, EEF2K, EEF2KMT, EEFSEC, EEIG1, EEIG2, EEPD1, EFCAB11, EFCAB12, EFCAB13, EFCAB14, EFCAB5, EFCAB6, EFCAB7, EFEMP2,
EFHB, EFHC1, EFHD1, EFHD2, EFL1, EFNA1, EFNA3, EFNA4, EFNA5, EFNB1, EFNB2, EFR3A, EFR3B, EFTUD2, EGLN2, EGLN3, EGR1, EGR3, EGR4, EHBP1, EHBP1L1, EHD1, EHD2, EHD3, EHD4
